Organism: Drosophila melanogaster
Source: Alliance of Genome Resources disease annotations
Evidence codes: IEA electronic annotation

Associated genes (1):
- Duox (Dual oxidase): implicated via orthology, IEA based on DUOX2 (Hsa)

Disease: thyroid dyshormonogenesis 6
A familial thyroid dyshormonogenesis that has material basis in homozygous or compound heterozygous mutation in DUOX2 on chromosome 15q21.1.
Identifier: DOID:0112189
Synonyms: congenital hypothyroidism due to dyshormonogenesis 6; DUOX2-RELATED CONDITION; DUOX2-RELATED DISORDERS; genetic defect in thyroid hormonogenesis 6; TDH6
Parent terms: is a autosomal recessive disease; is a familial thyroid dyshormonogenesis
